# TMEM8B

Organism: Homo sapiens
Source: miEAA, miRTarBase mature

microRNAs (2):
- hsa-miR-324-5p
- hsa-miR-335-5p
